Organism: Homo sapiens
Source: Harmonizome dataset Pathway Commons Protein-Protein Interactions
Set type: interacting protein
Association: protein-protein associations from low-throughput or high-throughput protein-protein interaction data
Measurement: association by data aggregation

Genes (537):
G3BP1 H4C6 TFG MRTO4 CHD4 TSR1 BMS1 YTHDF2 EIF3C KPNA1 CDC7 DHX9 YBX3 SMARCA5 AIFM1 DEK AKAP8 ACTB RPL36AL RPL23A POLR1C SH3KBP1 NUMA1 ARSB RRP1B
EIF4A1 TOP2B CTSB SLC25A3 KMT2B MSI2 HMGB2 RPS15A RECQL RPS25 DDX50 GNB1 ERI1 IMPDH2 NUP153 RUVBL2 LYAR MSH3 DDX1 BANF1 ANXA1 EXOSC10 U2AF1 EXOSC5 RPS14
PDIA6 ASH2L RRP12 SUMO1 HNRNPA1 HAX1 KIFC1 MACC1 EPB41L5 ACTC1 DPY30 POLR3C LRRC59 EIF3D SSBP1 SRP9 ACTN1 ARID3A SRP14 RPL35 MORF4L2 SYNE1 RPL18A SERPINA12 UBA52
SUB1 POLR2E EXOSC3 RPL5 POLR2A BCLAF1 HCFC1 AHCY GPATCH4 DNAJA1 SRSF6 HMGA2 EIF2S3 POLDIP3 MCM4 SEC24C CYB5R4 FLNB RBBP5 CMSS1 RPL32 FASN EBNA1BP2 YBX1 CSNK2A1
KIF2A DHX15 MAP1B PABPN1 GNB4 GNL3 POU2F1 HNRNPAB SNRPA1 REPIN1 PGAM5 CTSG GNL2 CAPZB SARNP RPL23 MKI67 USP9X ASF1A RBBP7 FARSB RPS9 ALKBH2 UBTF TCOF1
RFC5 RPA3 JUP HMGB1 INTS15 RPL4 MSH2 KPNA2 SUPT16H MRPS9 ATAD3A HNRNPA0 ILF3 RBBP4 RPS8 VPS54 CCT4 H1-4 MAN1B1 SNRPD1 NCSTN GLYR1 POP1 ABCF1 RNASEH1
EIF4G1 TUBB2A LUC7L3 ZNF787 RPS20 DDX27 TUBB DDX17 ARRB2 PSPC1 NACA DDX47 HSPA4 ZC3H18 MYO1C LACTB SUMO2 RPL11 NSD2 MYO1B CDC5L TRMT61A GRWD1 RPL37A CAST
HSP90AA1 TIAL1 RPL24 HMGA1 CCT5 RPS7 DDX18 TPBG PTBP1 HSP90AB1 POLR3F RPS13 POLR3E TYSND1 RPS16 RPL22 RPL8 KHSRP PABPC1 SATB1 SFPQ ACTR2 HSPA1B PELO ILF2
SRRM1 APEX1 CASP7 SNRPA RPL14 EMD DDX3Y THAP11 PELP1 SRSF5 RRM2 FUS ALKBH7 HACD3 PRDX2 EIF3F EEF1A1 TBL2 RPS6 MEN1 EIF3A MYL6 GTF2I SRPK2 HNRNPA1L2
MPG PRDX1 YWHAE CASP3 H3C2 RBMX HMGB3 RPL6 SRSF2 INTS13 SPAG17 ZC3HAV1 QRICH2 ZC3H15 MAPK6 HDGF U2AF2 SRSF3 HNRNPM RBMS1 RNMT PPP2R1A INTS14 PARP1 RPL18
CAPRIN1 FBL RPL35A SP1 RPS3 EFTUD2 RALY ALYREF FECH UNC45A INTS10 HDAC2 TFRC RPA2 SHOC2 RPN2 CLTC EEF1A1P5 G3BP2 THRAP3 SPTBN1 DUS3L MCM7 RPS3A METAP2
SRSF1 DNAJA2 RCC1 FMR1 MAP4 UBC DDB1 ATF2 PWP2 KIF5B HSPA9 HNRNPF MCM2 RPA1 XRCC5 OLA1 POLRMT UTP3 DDX4 OCIAD2 DAZAP1 DDX54 RFC1 COPB1 POLR2B
TCP1 XRCC1 GOLGA2 CIRBP APTX PNKP EWSR1 HDAC1 NOP58 C10orf90 EIF3K SRPK1 MGME1 SNRPB2 RPS26 ACTR3 RPS2 HNRNPH2 FTSJ3 NPM1 RPS4X RFC2 GTPBP1 EIF4G3 RBM39
GNB2 RPS4Y1 SNRPD3 RPL27A TUBA1C POLR3A RPL10 RPL3 DHX30 PSMD12 RPL36A HSPA8 SRRM2 RSL1D1 GTPBP4 DNAJB11 DDX5 CWC27 CCT3 HNRNPD LSM14B TOP2A CLPX MIDEAS WDR5
ATP5F1B TOP1 SNRPD2 H1-3 ATP9A RPN1 HNRNPU NAT10 RUVBL1 PRP4K IQGAP1 HNRNPH1 RPL17 DRAP1 HNRNPL SSR1 EXOSC6 MTDH TRIM28 H2BC12 PCMT1 DNAJA3 MNDA SON ACLY
HSP90B1 FOXK1 CDK1 BRI3BP TIMM50 DDB2 RPS12 ROCK2 POLB SPTAN1 SMC3 TUBA1A TUBB4B GTF2F2 HBD RPL10A NUCLEOLIN SEC31A DECR1 MCM6 WDR77 HNRNPR RPS24 RPL13 EIF3L
LSM2 RPL38 LYZ H1-2 EIF2S1 DBN1 LARP1 HNRNPA2B1 RPL36 DKC1 TIA1 RPL34 TFAM XRCC6 DIS3L2 LIG3 GSN RTRAF MRPS2 RPS23 ANXA2 HP1BP3 RRS1 RFC4 SYNCRIP
NOP2 POLR3B DDX3X RBBP8 SMARCAL1 HNRNPK TRA2B MSH6 H1-0 SAP18 PRKDC FLNA RPSA TSLIG3B EIF3E SSB NUDC RPL15 AP2M1 RPLP0 BRIX1 DR1 MATR3 RPL7A ARID3B
NOP56 WDR36 HNRNPUL1 EP400 RBM28 SSRP1 LSM14A SPATA7 H1-10 POLR3D RPL26 SCYL2 MYBBP1A LARP4 HNRNPA3 TF MYH9 SUCLA2 EXOSC4 UBB CMAS UPF1 C19orf53 H2BC5 ESR1
PPP1R8 EIF5B RPS11 RFC3 INTS1 C8orf33 POLG HNRNPDL DDX39B EIF3H EEF1A2 RPL13A RBM14 RPL7 PA2G4 SET PPP1CA EIF2S2 GRB2 CHLSN TUBB6 UBAP2L SRSF7 TRIP12 VCP
AZU1 PCBP2 RCC2 MYH14 STAU1 RPS10 DARS2 RPL31 METTL17 TRMT6 DDX21 UBR4 RNASE3 H2BC7 SLC25A5 PCBP1 TMPO H1-5 LUZP2 HSPD1 AHNAK HNRNPC EXOSC2 MRPS23 OSBPL3
DNAH2 RPL19 IDH3A DIMT1 DNAJC9 KMT2A ANAPC2 HSPA5 PRDX4 EIF4A3 DNAJC8 MYO6

Gene set: PSIP1
PC4 and SFRS1 interacting protein 1.  (NCBI Entrez Gene Database, 11168)
Link: http://www.ncbi.nlm.nih.gov/gene/11168
